Organism: Homo sapiens
Source: Human Reference Atlas ASCT+B tables
Organ: kidney
References: PMID:31249312, PMCID:PMC6597610; https://doi.org/10.1038/s41467-019-10861-2; https://doi.org/10.1172/jci.insight.133267; https://doi.org/10.1038/s41586-020-2941-1; https://doi.org/10.1073/pnas.2005477117

Gene markers (6):
- CLIC5 (CLIC family member 5)
- NPHS1 (NPHS1 adhesion molecule, nephrin)
- NPHS2 (NPHS2 stomatin family member, podocin)
- NTNG1 (netrin G1)
- PODXL (podocalyxin like)
- PTPRQ (protein tyrosine phosphatase receptor type Q)

Protein markers (1):
PODXL

Cell type: Podocyte, kidney
Located in: visceral epithelial layer
